Organism: Mus musculus
Source: miEAA, miRTarBase mature

microRNAs (1):
mmu-miR-532-3p

microRNA set: Trim60
